Factor: HIF1A (hypoxia inducible factor 1 subunit alpha) (part 1 of 9)
Species: Homo sapiens
Database: GTRD 20.06
Method: at least one ChIP-seq meta-cluster of the factor in the promoter, -1000 to +100 bp from the transcription start site

Bound genes (23756):
7SK, A1BG, A1BG-AS1, A1CF, A2M-AS1, AAAS, AACS, AACSP1, AADACP1, AADAT, AAGAB, AAK1, AAMDC, AAMP, AANAT, AAR2, AARD, AARS1, AARS2, AARSD1, AASDH, AASDHPPT, AASS, AATBC, AATF,
ABALON, ABAT, ABCA1, ABCA10, ABCA11P, ABCA13, ABCA15P, ABCA17P, ABCA2, ABCA3, ABCA4, ABCA5, ABCA6, ABCA7, ABCA8, ABCA9, ABCB1, ABCB10, ABCB11, ABCB4, ABCB6, ABCB8, ABCB9, ABCC1, ABCC10,
ABCC11, ABCC12, ABCC13, ABCC3, ABCC4, ABCC5, ABCC5-AS1, ABCC6, ABCC8, ABCD1, ABCD2, ABCD3, ABCD4, ABCE1, ABCF1, ABCF2, ABCF3, ABCG1, ABCG4, ABHD1, ABHD10, ABHD11, ABHD12, ABHD12B, ABHD13,
ABHD14A, ABHD14A-ACY1, ABHD14B, ABHD15, ABHD16A, ABHD17A, ABHD17B, ABHD17C, ABHD18, ABHD2, ABHD3, ABHD4, ABHD5, ABHD6, ABHD8, ABI1, ABI2, ABI3BP, ABITRAM, ABL1, ABL2, ABLIM1, ABLIM2, ABLIM3, ABR,
ABRACL, ABRAXAS1, ABRAXAS1P1, ABRAXAS2, ABT1, ABTB1, ABTB2, ABTB3, AC000403.1, AC001226.1, AC002064.2, AC002310.2, AC002310.4, AC002368.1, AC002384.1, AC002456.1, AC002470.1, AC002480.1, AC002480.2, AC002563.1, AC003087.1, AC003092.1, AC003101.2, AC003102.1, AC003666.1,
AC003681.1, AC003965.2, AC003988.1, AC003991.1, AC004053.1, AC004156.1, AC004160.1, AC004231.3, AC004233.1, AC004233.2, AC004466.2, AC004471.1, AC004542.1, AC004584.1, AC004594.1, AC004706.1, AC004771.3, AC004771.4, AC004803.1, AC004817.3, AC004825.2, AC004839.2, AC004852.2, AC004869.2, AC004882.2,
AC004895.1, AC004908.2, AC004917.1, AC004975.2, AC005013.1, AC005072.1, AC005154.4, AC005162.2, AC005224.1, AC005225.2, AC005229.4, AC005256.1, AC005280.1, AC005288.1, AC005323.2, AC005324.5, AC005332.1, AC005332.4, AC005342.1, AC005355.1, AC005381.1, AC005391.1, AC005486.1, AC005498.1, AC005523.1,
AC005537.1, AC005540.1, AC005609.4, AC005609.5, AC005614.1, AC005625.1, AC005632.3, AC005696.1, AC005696.2, AC005703.1, AC005736.2, AC005740.4, AC005746.2, AC005759.1, AC005779.2, AC005785.1, AC005786.2, AC005828.4, AC005832.1, AC005837.4, AC005841.1, AC005884.2, AC005899.5, AC005908.2, AC005912.2,
AC005920.1, AC005920.3, AC005920.4, AC005921.2, AC005972.1, AC005972.3, AC005999.1, AC006026.3, AC006076.1, AC006115.1, AC006116.9, AC006159.2, AC006213.2, AC006238.1, AC006299.1, AC006372.2, AC006441.3, AC006449.2, AC006449.6, AC006450.1, AC006482.1, AC006483.2, AC006487.2, AC006504.7, AC006566.1,
AC006947.1, AC006960.2, AC006974.2, AC007029.1, AC007100.1, AC007193.1, AC007223.1, AC007249.1, AC007250.1, AC007336.2, AC007349.1, AC007349.4, AC007370.2, AC007375.3, AC007405.3, AC007491.1, AC007527.1, AC007563.2, AC007601.2, AC007637.1, AC007655.1, AC007656.2, AC007663.3, AC007663.4, AC007671.1,
AC007686.3, AC007780.1, AC007834.1, AC007849.1, AC007881.3, AC007950.2, AC007953.1, AC007991.2, AC007991.3, AC007996.1, AC008011.2, AC008063.2, AC008080.3, AC008083.3, AC008115.1, AC008115.3, AC008154.1, AC008280.3, AC008403.3, AC008406.3, AC008438.2, AC008440.3, AC008443.4, AC008494.3, AC008507.2,
AC008522.1, AC008543.5, AC008572.1, AC008608.2, AC008622.2, AC008655.1, AC008655.2, AC008667.1, AC008676.1, AC008686.1, AC008687.3, AC008703.1, AC008705.2, AC008708.1, AC008731.1, AC008734.2, AC008735.1, AC008735.2, AC008738.1, AC008738.2, AC008750.5, AC008763.1, AC008764.5, AC008764.6, AC008805.2,
AC008875.1, AC008897.2, AC008914.1, AC009053.2, AC009061.1, AC009063.1, AC009063.3, AC009065.5, AC009093.2, AC009093.4, AC009093.6, AC009097.2, AC009097.4, AC009102.2, AC009110.1, AC009118.2, AC009126.1, AC009127.1, AC009133.2, AC009133.4, AC009139.1, AC009154.2, AC009163.7, AC009228.1, AC009229.2,
AC009269.3, AC009269.5, AC009303.3, AC009309.1, AC009320.1, AC009387.1, AC009403.2, AC009478.1, AC009486.1, AC009495.3, AC009509.2, AC009511.2, AC009522.1, AC009531.1, AC009560.1, AC009570.1, AC009630.2, AC009654.1, AC009686.1, AC009720.1, AC009779.5, AC009812.1, AC009902.3, AC009961.1, AC010145.1,
AC010163.1, AC010198.1, AC010201.1, AC010205.1, AC010223.1, AC010271.2, AC010319.3, AC010319.5, AC010320.1, AC010325.2, AC010327.5, AC010333.3, AC010335.1, AC010336.1, AC010336.3, AC010463.3, AC010486.2, AC010487.3, AC010504.1, AC010511.1, AC010525.1, AC010542.2, AC010547.2, AC010595.1, AC010618.2,
AC010654.1, AC010719.1, AC010735.2, AC010761.2, AC010761.5, AC010761.6, AC010776.2, AC010834.1, AC010834.3, AC010907.2, AC010913.1, AC010973.2, AC010976.1, AC010980.1, AC010982.1, AC010983.1, AC010997.3, AC010997.5, AC011005.4, AC011131.1, AC011337.1, AC011352.1, AC011363.1, AC011374.1, AC011389.2,
AC011445.1, AC011445.2, AC011455.1, AC011462.3, AC011466.1, AC011468.5, AC011481.1, AC011491.3, AC011495.3, AC011498.1, AC011498.3, AC011518.1, AC011601.1, AC011700.1, AC011731.1, AC011753.2, AC011773.1, AC011773.2, AC011815.1, AC011815.2, AC011840.3, AC011891.2, AC011897.1, AC012038.1, AC012038.2,
AC012065.1, AC012150.1, AC012150.2, AC012181.2, AC012291.2, AC012306.2, AC012313.7, AC012313.9, AC012339.1, AC012358.3, AC012360.2, AC012366.1, AC012368.1, AC012370.1, AC012404.2, AC012409.4, AC012414.5, AC012442.2, AC012467.1, AC012485.1, AC012501.2, AC012506.3, AC012508.2, AC012560.1, AC012615.1,
AC012615.5, AC012676.3, AC013356.3, AC013394.1, AC013451.2, AC013480.1, AC013565.3, AC013652.2, AC013724.1, AC013726.1, AC013762.1, AC015522.1, AC015540.1, AC015712.1, AC015712.7, AC015726.1, AC015726.2, AC015727.1, AC015795.1, AC015802.4, AC015802.5, AC015813.1, AC015813.4, AC015819.2, AC015845.2,
AC015849.2, AC015849.3, AC015871.4, AC015908.2, AC015909.3, AC015912.1, AC015912.3, AC015936.2, AC015967.1, AC016027.1, AC016027.3, AC016168.1, AC016252.1, AC016257.1, AC016383.1, AC016394.2, AC016405.1, AC016405.2, AC016526.4, AC016550.1, AC016700.3, AC016738.1, AC016773.1, AC016831.1, AC016831.6,
AC016876.3, AC016907.2, AC016999.1, AC017002.1, AC017015.2, AC017048.3, AC017083.1, AC017100.1, AC017104.1, AC017104.3, AC018358.1, AC018445.1, AC018450.1, AC018511.1, AC018521.2, AC018521.3, AC018553.2, AC018558.2, AC018616.1, AC018653.1, AC018653.3, AC018690.1, AC018730.1, AC018742.1, AC018761.2,
AC018766.1, AC018767.2, AC018767.3, AC018926.2, AC019130.1, AC019131.1, AC019131.2, AC019197.1, AC019209.2, AC019209.3, AC019254.1, AC019349.1, AC020558.1, AC020559.1, AC020658.5, AC020659.2, AC020765.2, AC020891.1, AC020891.2, AC020900.1, AC020910.5, AC020922.4, AC020934.2, AC020978.4, AC020978.5,
AC020980.1, AC021016.3, AC021188.1, AC021192.1, AC021231.1, AC021242.3, AC021351.1, AC021422.1, AC021439.1, AC021491.1, AC021491.4, AC021534.1, AC021549.1, AC021594.2, AC021739.5, AC022007.1, AC022034.3, AC022034.4, AC022087.1, AC022098.2, AC022098.4, AC022113.1, AC022146.2, AC022154.1, AC022167.1,
AC022182.1, AC022196.1, AC022201.1, AC022201.2, AC022364.1, AC022400.4, AC022447.5, AC022467.1, AC022509.3, AC022509.4, AC022596.2, AC022613.2, AC022706.1, AC022778.1, AC022784.3, AC022893.2, AC022893.3, AC022916.1, AC022916.4, AC022929.2, AC022973.4, AC023051.1, AC023078.1, AC023137.1, AC023200.1,
AC023300.1, AC023310.4, AC023389.1, AC023509.3, AC023510.1, AC023632.5, AC023790.2, AC023794.5, AC024257.1, AC024267.6, AC024270.3, AC024361.3, AC024575.1, AC024651.2, AC024681.2, AC024909.1, AC025031.4, AC025034.1, AC025048.1, AC025162.2, AC025178.1, AC025187.1, AC025262.1, AC025265.3, AC025283.2,
AC025284.1, AC025287.2, AC025300.1, AC025366.1, AC025423.1, AC025437.1, AC025437.3, AC025437.4, AC025437.5, AC025465.3, AC025539.1, AC025566.1, AC025580.3, AC025766.1, AC025810.1, AC025822.2, AC026124.2, AC026191.1, AC026202.2, AC026202.3, AC026316.2, AC026333.4, AC026401.1, AC026401.2, AC026458.2,
AC026461.3, AC026471.1, AC026471.4, AC026495.1, AC026691.1, AC026770.1, AC026785.3, AC026803.2, AC026954.3, AC026991.1, AC027031.2, AC027088.2, AC027237.4, AC027277.2, AC027307.1, AC027335.1, AC027373.1, AC027419.2, AC027449.1, AC027644.3, AC027682.4, AC027682.6, AC027688.2, AC027801.1, AC027801.3,
AC032019.2, AC034102.3, AC034102.6, AC034206.1, AC034223.1, AC034229.2, AC034229.3, AC036101.1, AC037486.1, AC040170.1, AC040914.1, AC040934.1, AC044839.2, AC044849.1, AC048341.2, AC048382.1, AC051619.6, AC051619.7, AC051619.8, AC051649.1, AC053503.5, AC055716.3, AC060234.1, AC060765.1, AC060766.4,
AC061961.1, AC062015.1, AC062039.1, AC063923.2, AC063926.1, AC063962.1, AC064801.1, AC064802.1, AC064805.1, AC064807.3, AC064836.2, AC064836.3, AC066613.1, AC067747.1, AC067750.1, AC067751.1, AC067817.1, AC067817.2, AC067930.1, AC068025.1, AC068057.1, AC068205.1, AC068205.2, AC068234.3, AC068295.1,
AC068389.1, AC068389.2, AC068418.1, AC068446.2, AC068473.5, AC068492.1, AC068580.1, AC068672.1, AC068675.1, AC068700.1, AC068724.1, AC068790.2, AC068790.6, AC068831.6, AC068898.2, AC068985.1, AC068987.2, AC069023.1, AC069079.1, AC069120.1, AC069133.1, AC069148.1, AC069185.1, AC069209.1, AC069213.1,
AC073023.1, AC073046.1, AC073050.1, AC073218.1, AC073263.2, AC073283.2, AC073288.2, AC073314.1, AC073316.1, AC073389.1, AC073486.1, AC073508.3, AC073530.1, AC073626.1, AC073655.2, AC073657.1, AC073842.2, AC073864.1, AC073896.4, AC073957.1, AC074011.1, AC074031.1, AC074032.1, AC074044.1, AC074050.2,
AC074194.1, AC074212.1, AC074286.1, AC074327.1, AC078802.1, AC078828.1, AC078846.1, AC078850.2, AC078883.2, AC078909.1, AC078929.1, AC079015.1, AC079174.1, AC079305.1, AC079305.3, AC079313.2, AC079336.1, AC079447.1, AC079598.1, AC079610.1, AC079760.1, AC079763.1, AC079834.2, AC079910.1, AC079942.1,
AC079949.1, AC079949.2, AC080013.5, AC080078.1, AC080129.1, AC083801.2, AC083843.2, AC083864.1, AC083880.1, AC084018.1, AC084018.2, AC084036.1, AC084082.1, AC084116.1, AC084125.1, AC084125.4, AC084211.1, AC084262.1, AC084346.1, AC084706.1, AC084809.1, AC084824.4, AC084871.1, AC087164.1, AC087190.1,
AC087190.2, AC087235.2, AC087239.1, AC087257.1, AC087276.2, AC087280.2, AC087289.2, AC087289.5, AC087292.1, AC087388.1, AC087392.5, AC087521.3, AC087565.1, AC087588.2, AC087620.1, AC087623.1, AC087623.2, AC087623.3, AC087627.1, AC087664.1, AC087752.3, AC090023.2, AC090044.1, AC090109.1, AC090115.1,
AC090206.1, AC090360.1, AC090409.1, AC090572.3, AC090578.2, AC090607.5, AC090630.1, AC090679.2, AC090692.1, AC090791.1, AC090826.2, AC090844.2, AC090912.1, AC090948.2, AC090987.1, AC091045.1, AC091062.1, AC091078.2, AC091096.1, AC091133.3, AC091212.1, AC091271.1, AC091493.1, AC091564.2, AC091564.6,
AC091814.1, AC091820.2, AC091946.1, AC091965.1, AC091979.2, AC092117.1, AC092119.2, AC092119.3, AC092139.1, AC092140.1, AC092142.2, AC092143.2, AC092159.3, AC092168.2, AC092171.4, AC092265.1, AC092279.1, AC092295.1, AC092422.1, AC092431.1, AC092435.1, AC092468.1, AC092567.1, AC092590.1, AC092634.4,
AC092667.1, AC092675.1, AC092687.2, AC092720.1, AC092747.1, AC092756.1, AC092794.1, AC092807.3, AC092839.2, AC092920.1, AC092944.1, AC093010.2, AC093083.1, AC093152.1, AC093227.1, AC093248.1, AC093249.2, AC093277.1, AC093334.1, AC093424.1, AC093496.1, AC093503.1, AC093512.1, AC093523.1, AC093620.1,
AC093689.1, AC093732.2, AC093752.2, AC093843.1, AC093865.1, AC093904.1, AC093904.4, AC096536.2, AC096588.1, AC096649.1, AC096677.2, AC096708.3, AC096721.1, AC096745.2, AC096920.1, AC097347.1, AC097358.2, AC097372.1, AC097381.3, AC097451.1, AC097461.1, AC097478.1, AC097504.2, AC097532.2, AC097639.1,
AC097641.2, AC097713.1, AC097724.1, AC098614.1, AC098828.2, AC098850.2, AC098934.4, AC099313.1, AC099329.1, AC099343.2, AC099508.1, AC099524.1, AC099541.1, AC099552.3, AC099554.1, AC099684.3, AC099811.5, AC100778.1, AC100778.3, AC100791.1, AC100791.2, AC100793.2, AC100801.1, AC100803.3, AC100807.2,
AC100835.1, AC100836.1, AC100844.1, AC100871.2, AC100872.2, AC103591.3, AC103702.1, AC103724.3, AC103726.1, AC103726.2, AC103740.2, AC103808.1, AC103808.3, AC103808.5, AC103876.1, AC103925.1, AC103952.1, AC103993.1, AC103996.3, AC104063.1, AC104123.1, AC104184.1, AC104187.1, AC104233.1, AC104316.2,
AC104411.1, AC104461.1, AC104472.1, AC104506.1, AC104521.1, AC104532.2, AC104564.3, AC104564.4, AC104653.2, AC104662.2, AC104695.3, AC104695.4, AC104777.1, AC104823.1, AC104961.1, AC104985.1, AC104985.2, AC105020.5, AC105020.6, AC105094.2, AC105105.4, AC105137.2, AC105177.1, AC105206.1, AC105219.2,
AC105390.1, AC105398.1, AC105450.1, AC105935.1, AC106028.2, AC106037.3, AC106739.1, AC106789.1, AC106791.2, AC106795.3, AC106799.1, AC106820.4, AC106858.1, AC106874.1, AC106892.1, AC107021.1, AC107241.1, AC107308.1, AC107373.2, AC107884.2, AC108002.1, AC108037.1, AC108058.1, AC108134.2, AC108142.1,
AC108449.1, AC108488.1, AC108488.2, AC108751.4, AC108752.1, AC108868.2, AC109322.1, AC109347.2, AC109479.3, AC110285.5, AC110285.6, AC110769.2, AC111149.2, AC111152.2, AC111198.1, AC112219.2, AC112220.2, AC112236.2, AC112721.1, AC112721.2, AC112907.1, AC112907.3, AC113355.1, AC114271.1, AC114401.1,
AC114488.3, AC114489.1, AC114730.1, AC114803.1, AC114956.1, AC114956.3, AC115102.1, AC115618.1, AC115622.1, AC116021.1, AC116025.2, AC116036.2, AC116312.1, AC116351.2, AC116447.1, AC116903.1, AC117383.1, AC117386.2, AC117394.2, AC118344.1, AC118553.1, AC118555.1, AC118658.1, AC118754.2, AC118755.1,
AC118755.2, AC119424.1, AC119427.1, AC119677.1, AC119868.2, AC120024.1, AC120053.1, AC120498.9, AC121338.1, AC121338.2, AC121757.1, AC121761.2, AC122719.2, AC123595.1, AC123595.2, AC123768.2, AC124045.1, AC124067.1, AC124067.2, AC124069.1, AC124276.1, AC124290.2, AC124784.1, AC124861.1, AC125494.1,
AC125603.1, AC125611.3, AC125613.1, AC126121.2, AC126178.1, AC126407.1, AC126696.1, AC126763.1, AC126773.6, AC127002.2, AC127496.3, AC127521.1, AC127522.1, AC128687.2, AC128709.1, AC128709.3, AC129492.2, AC129510.1, AC130343.2, AC130371.1, AC130710.1, AC131212.1, AC131235.3, AC131254.2, AC131274.1,
AC131274.4, AC132872.1, AC132872.2, AC132872.3, AC132938.1, AC133550.3, AC133552.5, AC133634.1, AC133644.2, AC133919.1, AC134043.2, AC134312.1, AC134312.6, AC134349.1, AC134682.1, AC134772.1, AC135048.3, AC135050.5, AC135178.4, AC135279.4, AC135371.1, AC135507.1, AC135782.3, AC137590.1, AC137590.2,
AC137630.3, AC137834.2, AC138057.1, AC138207.4, AC138331.1, AC138360.1, AC138393.3, AC138466.1, AC138512.1, AC138646.1, AC138761.1, AC138932.2, AC138932.5, AC139149.1, AC139493.2, AC139530.1, AC140725.1, AC142472.1, AC144450.1, AC144831.1, AC144836.1, AC145124.1, AC145207.2, AC145285.2, AC145285.3,
AC145285.6, AC145423.2, AC145625.1, AC147067.1, AC211433.2, AC211476.2, AC231533.1, AC233266.2, AC233280.1, AC233992.1, AC233992.3, AC239799.1, AC239800.2, AC242426.2, AC242426.3, AC242842.1, AC243571.2, AC243585.2, AC243829.1, AC243829.2, AC243965.2, AC243967.3, AC244034.2, AC244131.2, AC244250.1,
AC244452.3, AC244453.2, AC244453.3, AC245014.1, AC245014.3, AC245041.2, AC245052.1, AC245140.2, AC245884.10, AC246680.1, AC246785.3, AC254629.1, AC254633.1, ACAA1, ACAA2, ACACA, ACACB, ACAD10, ACAD11, ACAD8, ACAD9, ACADL, ACADM, ACADS, ACADSB,
ACADVL, ACAN, ACAP1, ACAP2, ACAP3, ACAT1, ACAT2, ACBD3, ACBD4, ACBD5, ACBD7, ACCS, ACD, ACE, ACE2, ACE2-DT, ACER2, ACER3, ACHE, ACIN1, ACKR2, ACLY, ACMSD, ACO1, ACO2,
ACOD1, ACOT1, ACOT11, ACOT13, ACOT2, ACOT6, ACOT7, ACOT8, ACOT9, ACOX1, ACOX2, ACOX3, ACOXL, ACP1, ACP2, ACP3, ACP5, ACP6, ACP7, ACSBG1, ACSBG2, ACSF2, ACSF3, ACSL1, ACSL3,
ACSL4, ACSL6, ACSM1, ACSM2B, ACSM3, ACSM5, ACSS1, ACSS2, ACSS3, ACTA2, ACTA2-AS1, ACTB, ACTG1, ACTG1P25, ACTL6A, ACTL6B, ACTL8, ACTMAP, ACTN1, ACTN1-DT, ACTN2, ACTN3, ACTN4, ACTR10, ACTR1A,
ACTR1B, ACTR2, ACTR3, ACTR3B, ACTR5, ACTR6, ACTR8, ACVR1, ACVR1B, ACVR1C, ACVR2A, ACVR2B, ACVR2B-AS1, ACY1, ACYP1, ACYP2, AD000671.3, ADA, ADAD2-AS1, ADAM10, ADAM11, ADAM12, ADAM15, ADAM17, ADAM18,
ADAM19, ADAM2, ADAM20P1, ADAM22, ADAM23, ADAM28, ADAM29, ADAM5, ADAM8, ADAM9, ADAMTS1, ADAMTS10, ADAMTS12, ADAMTS14, ADAMTS15, ADAMTS16, ADAMTS16-DT, ADAMTS17, ADAMTS18, ADAMTS19, ADAMTS3, ADAMTS5, ADAMTS6, ADAMTS7, ADAMTS7P1,
ADAMTS7P3, ADAMTS7P4, ADAMTS8, ADAMTS9, ADAMTSL1, ADAMTSL2, ADAMTSL3, ADAMTSL4, ADAMTSL5, ADAP1, ADAP2, ADAR, ADARB1, ADARB2, ADARB2-AS1, ADAT1, ADAT2, ADAT3, ADCK1, ADCK2, ADCK5, ADCY1, ADCY3, ADCY4, ADCY5,
ADCY6, ADCY6-DT, ADCY7, ADCY8, ADCY9, ADCYAP1, ADCYAP1R1, ADD1, ADD2, ADD3, ADD3-AS1, ADGB, ADGRA1, ADGRA2, ADGRA3, ADGRA3P1, ADGRB1, ADGRB2, ADGRB3, ADGRD1, ADGRE2, ADGRE3, ADGRE5, ADGRF1, ADGRF3,
ADGRF4, ADGRF5, ADGRF5P1, ADGRG1, ADGRG2, ADGRG6, ADGRG7, ADGRL1, ADGRL1-AS1, ADGRL2, ADGRL3, ADGRV1, ADH4, ADH5, ADH5P5, ADH7, ADHFE1, ADI1, ADIPOQ, ADIPOR1, ADIPOR2, ADIRF, ADISSP, ADK, ADM,
ADM2, ADNP, ADNP-AS1, ADNP2, ADO, ADORA1, ADORA2A, ADORA2B, ADORA3, ADPGK, ADPRH, ADPRHL1, ADPRM, ADPRS, ADRA1A, ADRA1B, ADRA1D, ADRA2A, ADRA2B, ADRA2C, ADRB1, ADRM1, ADSL, ADSS1, ADSS2,
ADTRP, AEBP1, AEBP2, AEN, AF001548.2, AF015720.1, AF064860.1, AF067845.5, AF107885.2, AF111167.1, AF121898.1, AF124730.1, AF127936.1, AF129075.2, AF129408.1, AF131215.7, AF213884.3, AF230666.1, AF235103.1, AFAP1, AFAP1-AS1, AFAP1L1, AFAP1L2, AFDN, AFF1,
AFF2, AFF3, AFF4, AFF4-DT, AFG1L, AFG2A, AFG2B, AFG3L1P, AFG3L2, AFMID, AFP, AFTPH, AGA, AGAP1, AGAP1-IT1, AGAP2, AGAP2-AS1, AGAP3, AGBL2, AGBL3, AGBL4, AGBL5, AGBL5-AS1, AGFG1, AGFG2,
AGGF1, AGK, AGK-DT, AGL, AGMO, AGO1, AGO2, AGO3, AGO4, AGPAT1, AGPAT2, AGPAT3, AGPAT4, AGPAT5, AGPS, AGPS-DT, AGR2, AGR3, AGRN, AGT, AGTPBP1, AGTR1, AGTRAP, AGXT, AHCTF1,
AHCY, AHCYL1, AHCYL2, AHDC1, AHI1, AHI1-DT, AHNAK, AHNAK2, AHR, AHRR, AHSA1, AHSA2P, AIDA, AIF1, AIF1L, AIFM1, AIFM1P1, AIFM2, AIG1, AIG1P1, AIM2, AIMP1, AIMP1P1, AIMP2, AIP,
AIPL1, AIRIM, AJ003147.2, AJ009632.1, AJ239322.2, AJM1, AJUBA, AK1, AK2, AK3, AK4, AK5, AK6, AK7, AK8, AK9, AKAIN1, AKAP1, AKAP1-DT, AKAP10, AKAP11, AKAP12, AKAP13, AKAP17A, AKAP2,
AKAP3, AKAP5, AKAP6, AKAP7, AKAP8, AKAP8L, AKAP9, AKIP1, AKIRIN1, AKIRIN2, AKNA, AKNAD1, AKR1A1, AKR1B1, AKR1B15, AKR1B1P1, AKR1C3, AKR1D1, AKR1E2, AKR7A2, AKT1, AKT1S1, AKT2, AKT3, AKTIP,
AL008635.1, AL008638.1, AL008638.4, AL008638.5, AL008718.2, AL008729.2, AL008733.1, AL009181.1, AL020994.3, AL020996.1, AL020997.2, AL021408.1, AL021578.1, AL021878.2, AL022157.1, AL022310.1, AL022313.2, AL022315.1, AL022323.2, AL022724.2, AL023581.1, AL023693.1, AL023803.3, AL023806.1, AL023881.1,
AL031008.1, AL031118.1, AL031274.1, AL031281.2, AL031432.3, AL031663.3, AL031665.2, AL031668.1, AL031674.1, AL031710.2, AL031848.1, AL031848.2, AL031963.1, AL031985.3, AL033379.1, AL033381.2, AL033384.1, AL033504.1, AL033528.2, AL034374.1, AL034376.2, AL034428.1, AL034546.1, AL034548.1, AL034550.1,
AL035404.2, AL035420.2, AL035420.3, AL035541.1, AL035701.1, AL049539.1, AL049541.2, AL049597.2, AL049612.1, AL049648.1, AL049651.2, AL049775.2, AL049780.2, AL049794.2, AL049796.1, AL049812.2, AL049838.1, AL049840.4, AL049869.2, AL049874.3, AL050402.1, AL050403.2, AL050404.1, AL078581.3, AL078590.1,
AL078605.1, AL078645.1, AL079304.1, AL079343.1, AL080276.2, AL096701.3, AL096869.3, AL109610.1, AL109614.1, AL109811.4, AL109933.1, AL109945.1, AL109976.1, AL110292.1, AL117332.1, AL117335.1, AL117378.1, AL117378.2, AL117379.1, AL118522.1, AL118556.1, AL118558.3, AL121612.1, AL121672.1, AL121748.1,
AL121757.3, AL121759.1, AL121759.2, AL121761.1, AL121790.1, AL121790.2, AL121809.2, AL121820.2, AL121890.5, AL121892.1, AL121902.1, AL121906.1, AL121944.1, AL121985.1, AL122008.1, AL122010.1, AL122023.1, AL122034.1, AL122125.1, AL132657.1, AL132711.1, AL132712.1, AL132765.2, AL132857.1, AL133268.3,
AL133297.1, AL133346.1, AL133370.1, AL133396.2, AL133410.1, AL133419.1, AL133445.2, AL133453.1, AL133467.2, AL133551.1, AL135905.1, AL135908.1, AL136115.1, AL136131.3, AL136141.1, AL136164.4, AL136172.1, AL136298.1, AL136301.1, AL136309.4, AL136360.2, AL136376.1, AL136531.1, AL136982.7, AL137003.2,
AL137009.1, AL137026.1, AL137060.3, AL137071.1, AL137220.1, AL137779.1, AL137798.1, AL137802.2, AL137856.1, AL138760.1, AL138762.1, AL138767.1, AL138831.1, AL138831.2, AL138895.1, AL138899.1, AL138966.2, AL138995.1, AL139021.1, AL139023.1, AL139035.1, AL139099.1, AL139099.4, AL139118.1, AL139142.1,
AL139161.1, AL139230.1, AL139240.1, AL139246.1, AL139246.4, AL139246.5, AL139286.2, AL139288.1, AL139316.1, AL139327.2, AL139383.1, AL139384.2, AL139412.1, AL139420.2, AL139424.1, AL139807.1, AL157371.1, AL157387.1, AL157392.3, AL157400.5, AL157413.1, AL157709.1, AL157813.1, AL157888.1, AL157904.1,
AL157938.2, AL158042.1, AL158055.1, AL158151.3, AL158151.4, AL158152.2, AL158211.3, AL158801.3, AL158835.2, AL158847.1, AL160004.1, AL160271.2, AL160290.1, AL160291.1, AL160313.1, AL160408.4, AL160411.1, AL161638.2, AL161640.1, AL161668.1, AL161669.3, AL161729.1, AL161729.2, AL161756.1, AL161757.2,
AL161757.5, AL161772.1, AL161782.1, AL161785.3, AL161891.1, AL161937.1, AL161938.1, AL162171.1, AL162231.2, AL162258.2, AL162311.3, AL162384.1, AL162385.2, AL162386.2, AL162400.1, AL162412.1, AL162424.1, AL162497.1, AL162591.2, AL162595.2, AL162713.1, AL163192.1, AL163953.1, AL352984.1, AL353622.2,
AL353651.1, AL353708.1, AL353708.3, AL353732.1, AL353740.1, AL353771.1, AL353801.3, AL353803.2, AL353803.4, AL354707.1, AL354733.2, AL354811.1, AL354813.1, AL354861.3, AL354892.1, AL354919.1, AL354919.2, AL354984.1, AL354984.2, AL355001.2, AL355073.1, AL355075.4, AL355076.2, AL355112.1, AL355297.2,
AL355297.3, AL355303.1, AL355472.2, AL355482.1, AL355490.2, AL355526.1, AL355581.1, AL355802.3, AL356019.1, AL356108.1, AL356310.1, AL356311.1, AL356387.1, AL356421.2, AL356441.1, AL356488.2, AL356489.1, AL356652.1, AL356753.1, AL356859.1, AL357033.1, AL357033.3, AL357054.3, AL357078.1, AL357127.1,
AL357140.2, AL357314.1, AL357500.1, AL357673.2, AL358072.1, AL358115.1, AL358332.1, AL358334.1, AL358472.3, AL358472.4, AL358473.1, AL358613.2, AL358790.1, AL358876.2, AL358933.1, AL359182.1, AL359232.1, AL359238.1, AL359258.2, AL359317.1, AL359397.1, AL359551.1, AL359555.1, AL359636.1, AL359706.1,
AL359710.1, AL359711.2, AL359764.1, AL359792.1, AL359878.1, AL359915.1, AL360012.1, AL360091.2, AL360093.1, AL360181.2, AL360182.2, AL360268.1, AL360270.3, AL365184.1, AL365203.2, AL365295.1, AL365356.4, AL365436.2, AL390061.1, AL390066.1, AL390254.1, AL390294.1, AL390728.5, AL390760.1, AL390816.2,
AL390860.1, AL390866.1, AL391069.3, AL391262.1, AL391421.1, AL391869.1, AL392046.1, AL392172.1, AL442128.2, AL445228.1, AL445248.1, AL445307.1, AL445309.1, AL445430.2, AL445471.2, AL445490.1, AL445645.1, AL445647.1, AL445685.1, AL449266.1, AL449423.1, AL450267.1, AL450313.1, AL450344.3, AL450345.1,
AL450468.2, AL450992.1, AL451007.2, AL451042.1, AL451047.1, AL451069.2, AL451085.1, AL451137.2, AL451164.1, AL499627.1, AL512274.1, AL512288.1, AL512310.9, AL512366.1, AL512380.2, AL512488.1, AL512506.1, AL512598.1, AL512604.3, AL512625.2, AL512652.1, AL513164.1, AL513211.1, AL513314.1, AL513314.2,
AL513320.1, AL513321.2, AL513324.1, AL513412.1, AL513523.3, AL583722.1, AL583722.2, AL583839.1, AL589642.2, AL589739.1, AL589765.5, AL589990.1, AL590133.1, AL590378.1, AL590438.1, AL590666.3, AL590705.1, AL590714.1, AL590723.1, AL590787.1, AL590822.1, AL590867.1, AL591222.1, AL591742.2, AL591845.1,
AL592071.1, AL592146.1, AL592164.1, AL592166.1, AL592295.4, AL592424.1, AL592430.1, AL592430.2, AL592431.1, AL592435.2, AL592466.1, AL592494.2, AL596094.1, AL606468.1, AL606534.3, AL606537.1, AL606834.2, AL611929.1, AL627171.1, AL627230.2, AL645465.1, AL645608.1, AL645608.2, AL645608.4, AL645608.7,
AL645608.8, AL645924.1, AL645939.4, AL645941.1, AL645941.3, AL662791.1, AL662797.1, AL662844.4, AL662884.1, AL663074.1, AL669970.2, AL672277.1, AL691403.2, AL691432.2, AL691482.3, AL713965.1, AL731533.1, AL731537.2, AL731563.3, AL731566.3, AL731577.2, AL732314.6, AL807740.1, AL807752.2, AL807752.3,
ALAD, ALAS1, ALB, ALCAM, ALDH16A1, ALDH18A1, ALDH1A1, ALDH1A2, ALDH1A3, ALDH1A3-AS1, ALDH1B1, ALDH1L2, ALDH3A1, ALDH3A2, ALDH3B1, ALDH3B2, ALDH4A1, ALDH5A1, ALDH6A1, ALDH7A1, ALDH7A1P2, ALDH9A1, ALDOA, ALDOC, ALG1,
ALG10, ALG10B, ALG11, ALG12, ALG13, ALG14, ALG1L1P, ALG1L9P, ALG2, ALG3, ALG5, ALG6, ALG8, ALG9, ALK, ALKAL2, ALKBH1, ALKBH2, ALKBH3, ALKBH3-AS1, ALKBH4, ALKBH5, ALKBH6, ALKBH7, ALKBH8,
ALMS1, ALOX12B, ALOX12P2, ALOX15, ALOX5, ALOX5AP, ALOXE3, ALPK1, ALPK2, ALPK3, ALPL, ALS2, ALS2CL, ALX4, ALYREF, AMACR, AMANZI, AMBN, AMBRA1, AMD1, AMDHD1, AMDHD2, AMER1, AMER2, AMER3,
AMFR, AMIGO1, AMIGO2, AMIGO3, AMMECR1, AMMECR1L, AMN1, AMN1-AS1, AMOT, AMOTL1, AMOTL2, AMPD2, AMPD3, AMPH, AMY2B, AMZ2, AMZ2P1, ANAPC1, ANAPC10, ANAPC11, ANAPC13, ANAPC15, ANAPC16, ANAPC2, ANAPC4,
ANAPC5, ANAPC7, ANG, ANGEL1, ANGEL2, ANGPT1, ANGPT4, ANGPTL4, ANGPTL6, ANGPTL8, ANK1, ANK2, ANK3, ANKAR, ANKDD1A, ANKEF1, ANKFN1, ANKFY1, ANKH, ANKHD1, ANKHD1-DT, ANKHD1-EIF4EBP3, ANKIB1, ANKK1, ANKLE2,
ANKMY1, ANKMY2, ANKRA2, ANKRD1, ANKRD10, ANKRD11, ANKRD11-AS2, ANKRD12, ANKRD13A, ANKRD13B, ANKRD13C, ANKRD13C-DT, ANKRD13D, ANKRD16, ANKRD17, ANKRD17-DT, ANKRD18B, ANKRD19P, ANKRD2, ANKRD20A1, ANKRD20A11P, ANKRD20A3P, ANKRD20A5P, ANKRD20A8P, ANKRD22,
ANKRD23, ANKRD24, ANKRD26, ANKRD27, ANKRD28, ANKRD29, ANKRD30A, ANKRD31, ANKRD33B, ANKRD33BP1, ANKRD34A, ANKRD34C-AS1, ANKRD35, ANKRD36, ANKRD36B, ANKRD36BP2, ANKRD36C, ANKRD37, ANKRD39, ANKRD40, ANKRD42, ANKRD42-DT, ANKRD44, ANKRD46, ANKRD49,
ANKRD49P2, ANKRD50, ANKRD52, ANKRD53, ANKRD54, ANKRD55, ANKRD55-AS1, ANKRD6, ANKRD62, ANKRD62P1, ANKRD63, ANKRD7, ANKRD9, ANKS1A, ANKS1B, ANKS3, ANKS6, ANKUB1, ANKZF1, ANLN, ANO1, ANO10, ANO2, ANO3, ANO4,
ANO6, ANO7, ANO8, ANO9, ANOS1, ANP32A, ANP32AP1, ANP32B, ANP32E, ANTKMT, ANTXR1, ANTXR2, ANTXRL, ANXA1, ANXA11, ANXA13, ANXA2, ANXA2R, ANXA2R-AS1, ANXA3, ANXA4, ANXA5, ANXA6, ANXA7, ANXA8L1,
ANXA9, AOAH, AOC1, AOPEP, AOX1, AOX2P, AP000265.1, AP000347.2, AP000350.5, AP000350.7, AP000525.1, AP000640.1, AP000692.2, AP000697.1, AP000721.2, AP000757.2, AP000769.2, AP000777.2, AP000781.1, AP000842.1, AP000864.1, AP000879.2, AP000892.1, AP000894.3, AP000894.4
